Gene list: MARCH7
Species: Homo sapiens
Database: Harmonizome dataset Pathway Commons Protein-Protein Interactions
Description: membrane-associated ring finger (C3HC4) 7, E3 ubiquitin protein ligase. MARCH7 is a member of the MARCH family of membrane-bound E3 ubiquitin ligases (EC 6.3.2.19). MARCH proteins add ubiquitin (see MIM 191339) to target lysines in substrate proteins, thereby signaling their vesicular transport between membrane compartments (Bartee et al., 2004 [PubMed 14722266]).[supplied by OMIM, Mar 2010] (NCBI Entrez Gene Database, 64844)
Link: http://www.ncbi.nlm.nih.gov/gene/64844
Set type: interacting protein
Association: protein-protein associations from low-throughput or high-throughput protein-protein interaction data
Measurement: association by data aggregation

Genes (16):
TRIM65, UBC, USP7, MAPT, UBE2D3, PPP3CB, UBE2K, UBE2E1, VAV2, PPP3CA, USP9X, UBE2N, UBE2M, UBE2D1, UBE2D2, RNF111
